microRNA set: mitochondrial membrane (GO:0031966)
Species: Rattus norvegicus
Database: miEAA, GO Annotations indirect mature

microRNAs (15):
- rno-let-7a-5p
- rno-miR-1-3p
- rno-miR-101b-3p
- rno-miR-145-5p
- rno-miR-151-5p
- rno-miR-15b-5p
- rno-miR-16-5p
- rno-miR-181c-5p
- rno-miR-181d-3p
- rno-miR-29a-3p
- rno-miR-338-3p
- rno-miR-34a-5p
- rno-miR-672-5p
- rno-miR-676
- rno-miR-98-5p
